Organism: Mus musculus
Source: miEAA, GO Annotations indirect mature

microRNAs (40):
- mmu-miR-3065-5p
- mmu-miR-329-3p
- mmu-miR-190a-5p
- mmu-miR-381-3p
- mmu-miR-1933-3p
- mmu-miR-1251-5p
- mmu-miR-362-3p
- mmu-miR-19b-3p
- mmu-miR-223-3p
- mmu-miR-384-3p
- mmu-miR-126a-3p
- mmu-miR-16-5p
- mmu-miR-674-5p
- mmu-miR-148b-3p
- mmu-miR-106a-5p
- mmu-miR-148a-3p
- mmu-miR-340-5p
- mmu-miR-15a-5p
- mmu-miR-150-5p
- mmu-miR-29b-3p
- mmu-miR-20b-5p
- mmu-miR-30e-5p
- mmu-miR-146a-5p
- mmu-miR-3473d
- mmu-miR-297a-5p
- mmu-miR-152-3p
- mmu-miR-499-5p
- mmu-miR-539-3p
- mmu-miR-17-5p
- mmu-miR-9-5p
- mmu-miR-20a-5p
- mmu-miR-466f-3p
- mmu-miR-17-3p
- mmu-miR-301b-3p
- mmu-miR-93-5p
- mmu-miR-24-3p
- mmu-miR-692
- mmu-miR-466i-3p
- mmu-miR-344f-3p
- mmu-miR-541-5p

microRNA set: positive regulation of vascular endothelial growth factor signaling pathway (GO:1900748)
